Organism: Homo sapiens
Source: Probes & Drugs

Targets (10):
- ALDH1A1 (aldehyde dehydrogenase 1 family member A1): biochemical pActivity 4.4
- AMPC: biochemical pActivity 4.05
- FFP: biochemical pActivity 4.25
- FTL (ferritin light chain): biochemical pActivity 4.55
- LMNA (lamin A/C): biochemical pActivity 5.0
- MITF (melanocyte inducing transcription factor): cellular pActivity 5.39
- NPC1 (NPC intracellular cholesterol transporter 1): biochemical pActivity 6.5
- PHKA2 (phosphorylase kinase regulatory subunit alpha 2): biochemical pActivity 4.65
- RAB9A (RAB9A, member RAS oncogene family): biochemical pActivity 7.05
- RORC (RAR related orphan receptor C): biochemical pActivity 4.97

Compound: WAY-648907
